Organism: Mus musculus
Source: miEAA, miRTarBase mature

microRNAs (7):
mmu-miR-1896, mmu-miR-3064-5p, mmu-miR-129-2-3p, mmu-miR-5101, mmu-miR-3085-3p, mmu-miR-129-5p, mmu-miR-129-1-3p

microRNA set: Ube2c
